Organism: Homo sapiens
Source: Enrichr library Tissue Protein Expression from ProteomicsDB
Set type: proteins with high abundance in a cell line or tissue by mass spectrometry
Resource: https://www.proteomicsdb.org/

Genes (301):
KIF18A, ZNF7, KIF1C, SLC4A8, OR52Z1, ANKMY1, GINS1, USP44, FAAH2, UGT1A9, ZDHHC16, NFATC2IP, GRB7, IFNAR2, SLC52A3, DNAH2, MICAL2, PPEF2, CTDSPL, AFAP1L2, FBXL16, MARCHF9, KIF2C, CCNT2, FGFR1,
TMEM143, EGR4, OR51G2, PDZK1, POP5, L3MBTL4, PEG10, TMEM74, TUSC2, CHST14, KCNS2, WDR5B, LRRN4, ZNF626, TRIQK, NKX2-8, SNAI3, MRFAP1, RASGRP4, TMEM183BP, GRK1, SPINK6, PDE10A, GPR174, SVOP,
FAM167A, ZNF619, CCDC127, IQCH, CERKL, PER3, SIGLEC12, PDE11A, ZNF581, TDRKH, PIGG, ABO, ANXA2R, JTB, GHSR, HDAC9, TECPR2, ZNF407, CHKA, CEP164, ITM2C, ZNF622, ZNF585B, FRMD4B, KCND3,
TRDN, TYR, EMX1, ARL4C, PTPN14, FAM182A, BMPR1A, CNTNAP1, MINDY4B, TFPI, ARHGAP28, TRIM16L, LRP3, DIAPH3, IGSF9, HAVCR1, IL12B, CACNA1I, PRPF18, ZSWIM2, NEURL2, ALMS1, RGPD8, SLC39A1, SAMD11,
SYT5, GALNT12, ACTN3, SMAGP, PRDM11, SEC61A2, CA7, TBC1D29P, ADGRG3, CCNI2, ADCK1, SPATA24, TYRO3, RNF32, GRIN3A, HTR1D, TPCN1, PROK2, GLB1L3, CXCR5, TM2D1, GPR108, KIAA1549, SYBU, ENTPD2,
SOWAHB, ARHGAP36, SLC2A6, TTF2, SHC4, KATNAL1, UGT1A6, CALCOCO2, NANOS1, NEK6, SLC7A11, CYP7A1, OR10X1, GALNT14, PITPNM1, PRCC, PXDNL, ZNF20, CLK1, PACSIN1, ZNF563, ANKRD30BL, DNASE1L3, FBXO21, WDR55,
GBA1, MPEG1, ZFAT, AGTPBP1, TRIB3, ANP32D, OSMR, EMILIN2, ANGEL1, SLFN13, LRRC42, CREB3, ZNF56P, ADGRE3, ADAMTS9, POLR3C, MAP4K3, C11orf40, FAM181A, CLK3, SLC13A4, ZNF385A, ZDHHC12, CCNB1, ZNF579,
ACBD7, ENTHD1, CENPM, TMEM222, C6orf163, POLD4, ECT2L, ORC4, HCRTR1, ZNF25, E2F3, ACAP1, ZNF43, ZNF552, MACF1, LCMT2, REPIN1, TIMELESS, AMOT, CD70, ZNF517, FRMPD3, UBE2T, SYNJ1, DDX11L8,
KIFC1, ELOF1, ZNF620, FER1L6-AS2, ANO3, RET, EFHB, AMIGO3, GLIPR1, TSPAN1, ZNF865, MYL10, JSRP1, HOXB8, NEK2, CDH16, CMYA5, RPL22L1, PRSS48, FAM117B, GALNT10, TNFRSF11A, RAD51AP1, PCDHB7, MAGEB5,
DORIP1, CDK5RAP1, MLX, ANKZF1, RIMBP2, SHE, SOX8, LRRC8E, RBM48, ZNF225, BUD23, ZNF439, SAMD7, ERCC5, TGFA, DGKH, FXYD2, TMEM94, ZMYND19, RAPGEFL1, TXNL4B, TNFAIP1, RBIS, MCL1, FLT1,
SP9, LCTL, GSC2, DZIP1L, ARMC7, PIERCE1, OR56A5, KIF17, DUSP15, ESPL1, PBOV1, MEA1, LEPROT, ROM1, TIPE1, SH2D6, KRCC1, BPIFA1, IRX3, JMJD6, PPP1R3D, ZNF69, AIFM3, PRRG1, KCNG1,
C1orf162, PLLP, PHF13, GPR143, FAIM, HLA-DQB2, ZSWIM5, FEZF2, TMEM240, ZBTB45, KHDC4, LRRC56, SBF2, SPATA8, C15orf62, FAM53C, ALDH3B1, ANKRD18B, PUS10, CILK1, HACD1, MRGPRG, CYP4F22, ASF1B, KRT37,
DIS3L

Gene set: TK-10 cell
